Organism: Homo sapiens
Source: Enrichr library Rummagene signatures
Set type: gene sets mined from supplementary tables of open-access papers
Resource: https://rummagene.com/

Labelled down (528):
LMO2, PRB2, CCDC28B, SYVN1, SSX9P, PTGS1, CFLAR, PLEK, EXD2, RASL11B, GPKOW, GLS2, RALGPS1, SNAP47, ZSCAN5C, AKR1C3, CYP4F2, KRTAP10-10, NPR2, CNGB1, IGSF10, PQBP1, KRTAP10-8, CRYAB, ZSCAN5A,
SLC39A4, NAPRT, SPAG11B, GDNF, H1-3, GDF6, HES7, HOXC4, HMGCR, TBL2, SLC35G5, SOX15, HCRT, GYPC, ARTN, BRD8, DPP3, CBX8, P2RX4, SOX3, PIP5K1C, ACSL5, CYTH3, FOXO4, TRAF4,
INKA2, WDR90, ZSCAN5DP, KRTAP10-4, RDH10, EGFL8, SH2B1, DPYSL3, RAPGEF1, LY6G6D, PRDM1, PPARD, PHC2, PGAP4, TBC1D24, MED24, FNDC1, ARHGAP23, KLC4, KIF3B, KRT8, EPHB2, SEZ6L, FOXC1, SSX2,
SSX1, ENG, RPUSD2, EVA1C, TMEM158, PHF8, TMEM8B, SCGB1C2, CPLANE2, PAG1, POC1A, FRAT1, RHOD, ZNF598, HPCAL1, AKR1C1, PRH1, PTPRN, CIT, RRAS2, GSN, PBX2, KRT23, GDF1, CERK,
CORO2B, PHACTR3, TUFT1, ABCB5, AGXT, KIF1C, PRDM8, PALM, PDE2A, SDK2, MMP19, CSK, DAPK3, VIPR2, NR0B1, SSX2B, CHTF8, COL14A1, NIBAN1, TRIM56, FBXW9, OR2T33, DTX1, ZFYVE28, PRSS8,
RBSN, KDM6B, VSIR, PCK2, NUTM2D, ARL4D, CTSD, CDC25C, FERMT2, LYPD6, MAST1, RHEB, NFASC, FXYD2, HIF1AN, ST3GAL2, BEX2, SYNPO, LHPP, CSF2RB, TGFB3, WIZ, AHDC1, SSX4B, FBXO6,
RHOBTB2, GATB, CFD, NMT2, NKX2-2, FOXC2, CD3D, NUTM2B, GPS1, NLE1, HERC6, SOX5, VWA5A, FAM53B, LSR, RHPN1, IGF2BP1, AMDHD2, UBA1, SACK1A, SLC66A1, HES3, MELTF, NDP, SF3B4,
SNTG2, SRPX, GRIN3B, AKR1C4, EPHB6, HAS3, OR2T12, MST1R, KRTAP10-11, EPB42, CHRNA5, ID2, LRRC75A, PMP22, SEMA6C, GRIA3, POU3F2, SFRP2, PCSK1, B3GNT7, UBE2E3, ADAP1, SYNGR1, SLC35G3, TLN1,
MMP7, ARHGAP19, NCKAP1L, IFT172, CCDC13, EXOC3, CRYBB3, FBXW4, UNC45A, GLT8D1, PCIF1, SLC16A4, ITM2A, ABCD1, RDH8, RAB42, FBXL8, PRB4, PCOLCE2, NUTM2E, CHRNG, H2AC8, WDR4, DOLPP1, CRACD,
OR2T8, HCN3, ZSCAN5B, MALL, MIEF2, H3C14, CARM1, SEC14L2, LDB3, GOLGA2, RNF213, LAT2, VASH1, TSPAN7, DIO2, LRRC3B, SMPD4, ZDHHC24, PRH2, COL16A1, ILRUN, APOC1, SPP1, KRT13, BOP1,
SOX7, MFN2, GPRC5B, CROCC, TRPM4, GMPR2, DHH, TSPAN8, SP5, SEMA5A, KRTAP10-2, HIC1, ZC3HC1, KIFC3, MUC1, NRIP2, GATA4, PLEKHM1, SLC16A13, PHB1, SLC25A3, EPS8L1, NUGGC, CLIP3, POU3F1,
GAREM1, ALDH1B1, ENO3, NUTM2G, ZMYM3, PPM1H, PGR, PAQR7, KCNG1, USP7, ODAD4, NEU4, SPOCD1, CYP4F11, ENPP7, TSPAN9, DGLUCY, CAPN10, SBK1, SSX7, CMSS1, TH, MRAS, TRIM21, POFUT4,
POLR2A, EGFL7, ATP6V0A4, ARHGAP35, SPATA20, SYNM, KRTAP10-6, RAD52, CDH4, FAM3A, PTPRR, PEX11A, PSKH1, PTK6, KRTAP10-5, CNP, SSX8P, ANXA8, DLX3, HTT, USP41P, MYBPC3, CDC14B, TGFBRAP1, COL12A1,
SBF1, PROC, CXXC1, SERTAD3, SSX6P, FRAS1, KIAA0930, SPRR1B, GEM, PCSK6, KRTAP10-3, SCNN1B, FGG, ULK2, TNNI1, ABL2, GAK, DOK5, PCOLCE, APH1A, TGM2, DNAAF9, GRPEL1, LAMP1, NME4,
TRA, ABCB9, KRTAP10-12, PAQR6, ARHGEF6, MRPL43, SCGB1C1, DERPC, BMP1, ZWINT, CYP4F12, OTOF, ATRNL1, CDC14C, ENTREP3, CAND2, TLCD4, ARF6, DHRS1, PPM1F, CAMK2G, C1QL4, DGKD, PRKCSH, OTX1,
SLC35G4, RNF135, ANKRD11, TRAC, ADAMTSL5, ANGPTL4, P4HA2, NCAM1, COL27A1, TRMT2A, FOSL1, SLC35A2, OSR1, CNN2, EEF2, SLC35G6, NAB2, CBLC, FAABTP, CACNA1A, RNF122, CTLA4, TOR3A, TMEM129, DNAAF19,
SDCBP2, CPA1, SEMA3B, CYGB, TBC1D22A, ASPHD1, SSX5, CAMSAP3, NUTM2A, RTN1, SLC26A8, SSH3, TCF7, FTCD, ADAM19, SLC2A4, CDC42EP5, SYK, FGFR3, ARHGEF25, TNFSF10, JPH3, YLPM1, ZNF142, TLE2,
H3C13, LRRC34, PRB1, ANXA8L1, GMIP, RTKN, USP18, SEMA3F, SPAG11A, UBIAD1, RGP1, FOSL2, GJC1, SCN1B, TM4SF19, NOCT, VWCE, STK32B, RCC2, RNF144B, KIF26B, HDAC6, AMIGO3, PLET1, SSX4,
ASB13, FN3KRP, THEMIS2, PARD3B, NRP2, ZNF319, GPRC5C, NOVA1, STK10, F5, LHFPL6, APBB1IP, EHMT2, B4GALT5, MYL9, CEMIP, VGF, RASD1, ACOT11, CD14, AIRE, LRP1, IL9R, GATA3, AKR1C2,
RPS4X, TTF2, CRIP1, GRIK2, PLEKHO1, LOXL2, ELP5, DRG1, SIK2, NUTM2F, SDHA, LIMK2, PRB3, TBC1D25, H2AC4, COPZ2, TSC22D3, ZNF444, SMIM29, CLEC4G, INCENP, TUBA4A, CD40, UNC93B1, MON1B,
TSSK2, PSMD4, FOXD3, RASSF7, CPXM1, BEX1, CDCP1, ARAP1, ACAD10, H3C15, PCGF2, ZAP70, PVALB, RPS6KB2, DNALI1, SLC29A4, KHDC4, UBTD1, SSX3, SIRT6, KRTAP10-9, ENPP1, UBE2L6, TOP3B, KRTAP10-1,
TRIM11, STX1B, KIAA1614

Gene list: PMC2736984-1755-8794-2-55-S3.xls-96 Hr down-Gene Symbol
Study: PMC2736984
